positive regulation of protein K63-linked ubiquitination (GO:1902523)
Homo sapiens, miEAA, GO Annotations indirect mature

microRNAs (360):
hsa-miR-892b hsa-miR-4797-5p hsa-miR-526b-3p hsa-miR-20b-3p hsa-miR-511-5p hsa-miR-3191-3p hsa-miR-4524b-5p hsa-miR-520g-3p hsa-miR-21-5p hsa-miR-302c-3p hsa-miR-4472 hsa-miR-192-5p hsa-miR-6514-5p hsa-miR-4680-3p hsa-miR-922 hsa-miR-653-3p hsa-miR-6838-5p hsa-miR-646 hsa-miR-520d-3p hsa-miR-6795-3p hsa-miR-3121-3p hsa-miR-342-3p hsa-miR-6129 hsa-miR-6738-5p hsa-miR-665
hsa-miR-6733-5p hsa-miR-106a-3p hsa-miR-6510-5p hsa-miR-20a-5p hsa-miR-4659a-3p hsa-miR-3194-3p hsa-miR-140-3p hsa-miR-6810-5p hsa-miR-4306 hsa-miR-340-3p hsa-miR-3144-5p hsa-miR-497-5p hsa-miR-106a-5p hsa-miR-1228-3p hsa-miR-6716-5p hsa-miR-5192 hsa-miR-1468-3p hsa-miR-624-3p hsa-miR-4456 hsa-miR-424-5p hsa-miR-5187-3p hsa-miR-6847-5p hsa-miR-92a-3p hsa-miR-548ac hsa-miR-664a-5p
hsa-miR-6515-5p hsa-miR-4519 hsa-miR-199a-3p hsa-miR-7844-5p hsa-miR-4427 hsa-miR-4274 hsa-miR-924 hsa-miR-625-5p hsa-miR-3174 hsa-miR-433-5p hsa-miR-6513-3p hsa-miR-6778-3p hsa-miR-208a-3p hsa-miR-548f-3p hsa-miR-367-5p hsa-miR-5197-5p hsa-miR-15b-5p hsa-miR-6827-3p hsa-miR-6130 hsa-miR-2114-5p hsa-miR-636 hsa-miR-3619-5p hsa-miR-548c-3p hsa-miR-5691 hsa-miR-6776-3p
hsa-miR-6793-3p hsa-miR-8085 hsa-miR-6795-5p hsa-miR-1257 hsa-miR-4524a-5p hsa-miR-1236-5p hsa-miR-4330 hsa-miR-421 hsa-miR-5585-5p hsa-miR-8055 hsa-miR-214-3p hsa-miR-302c-5p hsa-miR-499a-5p hsa-miR-3154 hsa-miR-4512 hsa-miR-6766-3p hsa-miR-4465 hsa-miR-301a-5p hsa-miR-6508-5p hsa-miR-4447 hsa-miR-5582-3p hsa-miR-7976 hsa-miR-3202 hsa-miR-5588-3p hsa-miR-122-5p
hsa-miR-4294 hsa-miR-619-5p hsa-miR-6869-5p hsa-miR-6878-5p hsa-miR-143-3p hsa-miR-548z hsa-miR-3605-5p hsa-miR-497-3p hsa-miR-641 hsa-miR-548p hsa-miR-4653-5p hsa-miR-5698 hsa-miR-32-5p hsa-miR-8067 hsa-miR-6743-5p hsa-miR-181c-5p hsa-miR-301b-5p hsa-miR-329-3p hsa-miR-4999-3p hsa-miR-7111-5p hsa-miR-4688 hsa-miR-4291 hsa-miR-520h hsa-miR-1227-3p hsa-miR-188-3p
hsa-miR-761 hsa-miR-302b-3p hsa-miR-199b-3p hsa-miR-138-5p hsa-miR-1253 hsa-miR-584-5p hsa-miR-4794 hsa-miR-3163 hsa-miR-372-3p hsa-miR-5589-5p hsa-miR-337-3p hsa-miR-543 hsa-miR-1277-5p hsa-miR-3179 hsa-miR-520b-3p hsa-miR-5571-5p hsa-miR-302a-3p hsa-miR-3191-5p hsa-miR-3664-3p hsa-miR-4445-5p hsa-miR-7159-5p hsa-miR-6501-5p hsa-miR-4665-5p hsa-miR-216a-5p hsa-miR-6873-5p
hsa-miR-190a-3p hsa-miR-19b-3p hsa-miR-7977 hsa-miR-195-5p hsa-miR-4470 hsa-miR-4440 hsa-miR-4768-3p hsa-miR-3617-3p hsa-miR-149-5p hsa-miR-1185-5p hsa-miR-6890-5p hsa-miR-5680 hsa-miR-146a-3p hsa-miR-99a-5p hsa-miR-744-5p hsa-miR-548m hsa-miR-519d-3p hsa-miR-4723-5p hsa-miR-4534 hsa-miR-199b-5p hsa-miR-199a-5p hsa-miR-95-5p hsa-miR-129-5p hsa-miR-4731-5p hsa-miR-6731-5p
hsa-miR-653-5p hsa-miR-3150b-3p hsa-miR-496 hsa-miR-6787-3p hsa-miR-10a-5p hsa-miR-4272 hsa-miR-208b-3p hsa-miR-4262 hsa-miR-20b-5p hsa-miR-520e-3p hsa-miR-629-3p hsa-miR-4438 hsa-miR-4727-3p hsa-miR-2392 hsa-miR-4321 hsa-miR-363-3p hsa-miR-548n hsa-miR-96-3p hsa-miR-512-3p hsa-miR-3915 hsa-miR-219a-5p hsa-miR-2110 hsa-miR-106b-5p hsa-miR-410-3p hsa-miR-147a
hsa-miR-548a-3p hsa-miR-373-3p hsa-miR-1224-5p hsa-miR-4693-3p hsa-miR-6088 hsa-let-7c-3p hsa-miR-548bb-3p hsa-miR-3153 hsa-miR-548ar-3p hsa-miR-4784 hsa-miR-150-5p hsa-miR-5586-3p hsa-miR-455-5p hsa-miR-6858-5p hsa-miR-520a-3p hsa-miR-4659b-3p hsa-miR-5011-5p hsa-miR-1304-5p hsa-miR-604 hsa-miR-1289 hsa-miR-1-3p hsa-miR-93-5p hsa-miR-6880-5p hsa-miR-1297 hsa-miR-5089-5p
hsa-miR-1275 hsa-miR-4725-3p hsa-miR-302e hsa-miR-3115 hsa-miR-181a-5p hsa-miR-508-3p hsa-miR-320c hsa-miR-6760-5p hsa-miR-7847-3p hsa-miR-4779 hsa-miR-186-3p hsa-miR-362-3p hsa-miR-548e-5p hsa-miR-4282 hsa-miR-758-5p hsa-miR-6133 hsa-miR-6875-3p hsa-miR-3143 hsa-miR-224-3p hsa-miR-4267 hsa-miR-4770 hsa-miR-19a-3p hsa-miR-218-5p hsa-miR-8082 hsa-miR-3198
hsa-miR-6736-3p hsa-miR-1249-5p hsa-miR-8066 hsa-miR-3129-5p hsa-miR-4525 hsa-miR-218-2-3p hsa-miR-520c-3p hsa-miR-4765 hsa-miR-6797-5p hsa-miR-6805-3p hsa-miR-26a-5p hsa-miR-96-5p hsa-miR-3137 hsa-miR-548h-3p hsa-miR-181d-5p hsa-miR-503-5p hsa-miR-548l hsa-miR-204-5p hsa-miR-128-3p hsa-miR-1914-3p hsa-miR-4695-5p hsa-miR-7112-3p hsa-miR-6504-3p hsa-miR-4782-3p hsa-miR-6818-5p
hsa-miR-1267 hsa-miR-16-5p hsa-miR-1322 hsa-miR-6079 hsa-miR-222-3p hsa-miR-431-5p hsa-miR-130b-5p hsa-miR-548d-3p hsa-miR-3679-5p hsa-miR-124-3p hsa-miR-5194 hsa-miR-4761-5p hsa-miR-5093 hsa-miR-4257 hsa-miR-221-3p hsa-miR-4433a-3p hsa-miR-4708-5p hsa-miR-26b-5p hsa-miR-548az-3p hsa-miR-6739-5p hsa-miR-6729-3p hsa-miR-765 hsa-miR-5010-5p hsa-miR-744-3p hsa-miR-6780b-5p
hsa-miR-4268 hsa-miR-522-3p hsa-miR-892c-5p hsa-miR-4510 hsa-miR-4652-5p hsa-miR-1296-3p hsa-miR-505-3p hsa-miR-627-3p hsa-miR-8071 hsa-miR-545-3p hsa-miR-7703 hsa-miR-4533 hsa-miR-181b-5p hsa-miR-596 hsa-miR-3675-5p hsa-miR-3646 hsa-miR-92a-2-5p hsa-miR-8069 hsa-miR-548e-3p hsa-miR-651-5p hsa-miR-3658 hsa-miR-216b-3p hsa-miR-4644 hsa-miR-4689 hsa-miR-4309
hsa-miR-6830-3p hsa-miR-6127 hsa-miR-367-3p hsa-miR-3617-5p hsa-miR-6870-5p hsa-miR-3165 hsa-miR-505-5p hsa-miR-4304 hsa-miR-3065-3p hsa-miR-4423-5p hsa-miR-25-3p hsa-miR-4711-3p hsa-miR-202-5p hsa-miR-92b-3p hsa-miR-320b hsa-miR-4433a-5p hsa-miR-548at-5p hsa-miR-320a-3p hsa-miR-185-5p hsa-miR-302d-3p hsa-miR-215-5p hsa-miR-17-5p hsa-let-7e-5p hsa-miR-34a-3p hsa-miR-4325
hsa-miR-1272 hsa-miR-6506-5p hsa-miR-34a-5p hsa-miR-4271 hsa-miR-4496 hsa-miR-15a-5p hsa-miR-877-5p hsa-miR-5087 hsa-miR-3921 hsa-miR-4694-3p
